Organism: Homo sapiens
Source: DisGeNET, curated associations
Class: Disease or Syndrome

Associated genes (4):
- PDHA1 (pyruvate dehydrogenase E1 subunit alpha 1): score 0.90; CTD, ORPHANET; 4 papers
- DLAT (dihydrolipoamide S-acetyltransferase): score 0.31; GENOMICS_ENGLAND; 2 papers
- PDHB (pyruvate dehydrogenase E1 subunit beta): score 0.31; CTD; 1 papers
- LONP1 (lon peptidase 1, mitochondrial): score 0.31; ORPHANET; 1 papers

Disease: Pyruvate Dehydrogenase Complex Deficiency Disease
UMLS: C0034345
